Tioxolone
Homo sapiens, DSigDB

Evidence: ChEMBL activity

Targets (3):
- ALPI (alkaline phosphatase, intestinal): EC50 8330.0 nM
- NFE2L2 (NFE2 like bZIP transcription factor 2): Potency 12995.3 nM
- ALPG (alkaline phosphatase, germ cell): EC50 12000.0 nM
